Gene set: HCCS
Species: Homo sapiens
Database: Enrichr library BioPlex 2017
Set type: proteins that physically interact with the named protein or belong to its complex
Resource: http://bioplex.hms.harvard.edu/

Genes (23):
AGK, ARMCX3, ASCC3, C1orf220, CYC1, FZR1, GPATCH8, GRPR, IFNA1, IFNA21, KCNQ5, MARCHF7, METTL16, MPZL1, MRRF, MYCL, NPAT, PACC1, PHF23, PLIN3, SNX20, TADA1, TIMCC
